negative regulation of protein processing
Drosophila melanogaster, Gene Ontology annotations

Any process that decreases the rate, frequency or extent of protein maturation by peptide bond cleavage.

Identifier: GO:0010955
Synonyms: negative regulation of protein maturation by peptide bond cleavage
Parent terms: is a negative regulation of proteolysis; is a regulation of protein processing; is a negative regulation of protein maturation
Regulates: negatively regulates protein processing
Child terms with annotated genes: negative regulation of peptide hormone processing (1)
Aspect: biological process
Evidence codes: IMP mutant phenotype

Genes annotated directly (1):
- Spn42Da (Serpin 42Da): involved in, IMP PMID:15201320
